Organism: Sus scrofa
Source: miEAA, miRBase Chromosomes mature

microRNAs (1):
ssc-miR-184

microRNA set: Chromosome UScaf2138
